Organism: Canis lupus familiaris
Source: Gene Ontology annotations
Aspect: biological process
Evidence codes: IBA biological aspect of ancestor; IEA electronic annotation; ISS sequence or structural similarity

Genes annotated directly (3):
- TNFRSF14 (TNF receptor superfamily member 14): involved in, IBA; IEA
- DOCK8 (dedicator of cytokinesis 8): involved in, IBA; IEA
- RHOA (ras homolog family member A): involved in, ISS

Genes annotated directly: involved in, IEA (5):
- ABL1 (ABL proto-oncogene 1, non-receptor tyrosine kinase)
- AIF1 (allograft inflammatory factor 1)
- ASCL2 (achaete-scute family bHLH transcription factor 2)
- P4HB (prolyl 4-hydroxylase subunit beta)
- PYCARD (PYD and CARD domain containing)

Further genes annotated to more specific terms (8):
ADAM10 CCR2 CXCL13 FADD OXSR1 STK39 WNK1 WNT5A

GO term: positive regulation of T cell migration
Any process that activates or increases the frequency, rate or extent of T cell migration.
Identifier: GO:2000406
Synonyms: positive regulation of T lymphocyte migration; positive regulation of T-cell migration; positive regulation of T-lymphocyte migration
Parent terms: is a positive regulation of lymphocyte migration; is a regulation of T cell migration
Regulates: positively regulates T cell migration
Child terms with annotated genes: positive regulation of T cell chemotaxis (7); positive regulation of T cell extravasation (2); positive regulation of thymocyte migration (1)
